GO term: L-arginine import across plasma membrane
Species: Homo sapiens
Database: Gene Ontology annotations
Description: The directed movement of L-arginine from outside of a cell, across the plasma membrane and into the cytosol.
Identifier: GO:0097638
Synonyms: L-arginine import into cell
Parent terms: is a amino acid import across plasma membrane; is a L-arginine transmembrane transport
Aspect: biological process
Evidence codes: IBA biological aspect of ancestor; IDA direct assay; IMP mutant phenotype; ISS sequence or structural similarity

Genes annotated directly (5):
- SLC7A3 (solute carrier family 7 member 3): involved in, IDA PMID:11591158
- SLC47A1 (solute carrier family 47 member 1): involved in, IMP PMID:23864433
- SLC7A2 (solute carrier family 7 member 2): involved in, IDA PMID:23864433; IBA
- SLC7A1 (solute carrier family 7 member 1): involved in, ISS (occurs in retinal blood vessel endothelial cell); IBA
- SLC22A2 (solute carrier family 22 member 2): involved in, IMP PMID:23864433
